# mitotic actomyosin contractile ring

Organism: Nakaseomyces glabratus CBS 138
Source: Gene Ontology annotations
Aspect: cellular component
Evidence codes: IEA electronic annotation

A cytoskeletal structure composed of actin filaments, myosin, and myosin-associated proteins that forms beneath the plasma membrane of many cells, including animal cells and yeast cells, in a plane perpendicular to the axis of the mitotic spindle, i.e. the cell division plane. Ring contraction is associated with centripetal growth of the membrane that divides the cytoplasm of the two future daughter cells. In animal cells, the mitotic contractile ring is located inside the plasma membrane at the location of the cleavage furrow. In budding fungal cells, e.g. mitotic S. cerevisiae cells, the mitotic contractile ring forms beneath the plasma membrane at the mother-bud neck before mitosis.

Genes annotated directly: located in, IEA (20):
CAGL0H10516g, CAGL0M10153g, CAGL0G03047g, CAGL0I09218g, CAGL0F05885g, CAGL0F07491g, FKS1, CAGL0I09064g, CAGL0G10065g, CNA1, CAGL0H06281g, CAGL0J00693g, CAGL0F05269g, CAGL0L08338g, CAGL0F01397g, CAGL0J08206g, COF1, CRN1, CAGL0M01650g, CAGL0H00891g

Further genes annotated to more specific terms (7):
ACT1, BMH1(B), CAGL0B02035g, CAGL0E03564g, CAGL0F00275g, CAGL0G06754g, CAGL0I01188g

Identifier: GO:0110085
Parent terms: is a actomyosin contractile ring
Child terms with annotated genes: mitotic actomyosin contractile ring, proximal layer (10); mitotic actomyosin contractile ring, intermediate layer (7); mitotic actomyosin contractile ring, distal actin filament layer (5)
